Gene list: Induseum griseum
Species: Mus musculus
Database: Enrichr library Allen Brain Atlas
Set type: genes expressed above or below the brain average in a brain structure
Resource: http://www.brain-map.org/

Up-regulated or higher (435):
Agmo, Wif1, Ube2e3, Il36b, Ccr10, Memo1, Gng12, KIAA2026, Mbd4, Pgap1, Alpk1, Frem2, Colec10, Bpifa2, Figla, Mamstr, Scn3a, Kank3, Wnt5a, Tfap2e, Ctss, E4f1, Ugt2a1, CYP2C9, Slc3a2,
Krt17, Rbbp6, Dnajc19, Guf1, Zbtb1, Cnih2, TAS2R13, Nr0b2, Ints8, Ntn4, S100a8, Nsun3, Crybb3, Slc25a34, Vwde, Trp53, Pcdha2, Clec12a, Slc44a5, Wipf2, Pilra, Tnfaip2, Fhit, Nectin3, Cuzd1,
Unc45b, Slc9a3, Slc22a6, Pcdh18, Lsm12, Tent5d, Spef2, Sp8, Zic5, Casp2, Prf1, Lipm, Gemin6, Grtp1, Art3, Vps4b, Rap2c, Ddr2, Sfrp4, Gata1, Trim31, Helt, Nup205, Il1rl2, Sema4d,
Gprc5a, Tpd52l1, Prdm6, Tdrd7, Nasp, Zfyve26, Noto, Eppin, Man1a, Tpo, Pigl, Adck5, Ebpl, Sun3, KIAA0825, Ocel1, Cd274, Gdpd4, C1ORF52, Fgf16, Ankrd39, Galnt7, Tceanc, Tnfrsf13c, Nhlh1,
Zscan21, Tcn2, Ghrl, Nmrk2, OR7C2, P2rx1, Bach2, Ap1m2, Or13j1, Calhm5, Trib1, STRA13, Prss45, Ly9, Crispld2, Adamts13, Alpk3, Tff3, Wdr45, Odad2, Lpar1, Mllt6, Iyd, Tecrl, Ebf2,
C3ORF67, Kcnh7, Btla, Mmp14, Entpd8, Pim3, Pot1a, Mtm1, Zfp341, Prkcd, Smndc1, Sulf2, Il17re, Sec61b, Fam180a, Il36a, Glp1r, Kank1, Efna4, Gna14, Il1a, Kcng2, Hadh, Pglyrp3, Dnajc5g,
Slc38a5, Pnma5, Umodl1, Pcid2, Tfr2, Gk2, Dut, Mga, Gen1, Nr1h4, Trpm3, Angptl3, Lyzl4, Cnga1, Plpp5, Fzd4, Arhgap42, Dcst1, Elf3, Il10, Zfp365, Dedd, TAS2R10, Gfra2, Dusp6,
Lmln, Morn5, Ceacam20, Crip1, Chmp6, Pex12, Tspan15, Msl3, Clec1b, Pof1b, Smpx, Slc12a1, Pigg, Tshr, Asb7, Myo3a, OR7C1, Cysltr2, Kcnh6, Pi4k2b, Naa15, Agpat2, Nup210l, Bcl2a1a, Ccnyl1,
Fer1l5, Ticam1, Plb1, Rxfp1, Cd109, Aco1, Cd180, Or4k5, KIAA0040, Agr2, Gpr141, Aldob, Dapp1, Zfp639, Chrne, Mtmr12, Elovl7, Slc25a29, Plch1, Nudt15, Kcng3, Nalcn, Ednra, Rac3, C9ORF116,
Htr5a, Rhof, Pde4b, Tmem131l, Or52l1, Aspm, Lama4, Gins2, Ccl5, Bbx, Prkx, Wnt5b, Mlana, Rorc, Trim27, Fat4, Il6, Hspg2, Lcn2, Rarres1, ZNF778, Arhgap6, Il15ra, Srd5a2, Kcnk4,
Fosb, Ltbp1, C5ORF45, Itgad, Usp43, Klhl10, Nhp2, Nxph2, Pm20d2, Sh2d6, Fshr, Cngb3, Lrrc8b, Prc1, Popdc3, Usp37, Cenpo, Gabrr1, Gstm1, Astl, Ano2, Slc35a5, C18ORF21, Smad2, Ybey,
Cnot2, Cd38, Wnt10b, Mustn1, Il20, Ube2u, Tgds, C4ORF22, Bard1, Dock8, OR1L6, Map3k14, Neil2, Slc39a2, Cspp1, Rab8b, Clic3, Zkscan14, Cep170, Neurog2, C11ORF91, C1d, Clec1a, Knl1, Ptpmt1,
Tmem64, Foxa3, Ambp, Myl9, Tafa4, Hs1bp3, Eef1d, Fscn2, Ing2, Dusp2, Fabp4, Dok7, Skp2, Mrgpre, Trim10, Ift74, Fgfbp1, Tdrd6, Ppara, Hoxb4, Zic2, Ppwd1, Gsx2, Pjvk, Igbp1,
Apool, Arid5a, Ly6d, Gata5, Zfp786, Tox, Or10c1, Cdc14b, Ddx3y, Egfl6, Slc1a7, Asb1, Arhgap4, Elp4, Rtn4ip1, Otos, B3gnt8, Fgf21, Slc11a1, Map4k1, Six6, Uxt, Osr2, Dcstamp, Nlgn1,
Slc25a41, Mctp1, Myo5b, Bak1, Ripor3, Zc4h2, Lrp4, Matn2, Mtap, Prpsap1, Copz1, Sh2d7, Ldhc, Rerg, Ripk2, Hunk, Rnase9, ZNF502, Tbc1d12, S100a4, Cog3, Pla2g6, Ltk, Psma8, OR8H1,
Ppp1r35, Afap1l1, Rgs18, Lmx1b, Fgf4, Grm2, Or56a4, ZNF444, Ppp1r3d, Afg1l, Zbtb33, Snai3, Arl14, Iqcf1, Uts2, Kcnk9, Mrpl41, Pnpla5, Lins1, Wbp2, Gabpa, Pla2g1b, Shc4, Cltrn, Naaladl2,
Mmrn1, Smc4, Epcam, ZNF595, Slc10a7, Akap3, Cr2, R3hdml, Tpd52, Slc36a4, Eri1, Chd9, Kntc1, Tes, Dok2, Gpr19, Prdm1, Gpr179, Grk5, Col4a5, Tlcd2, Zdhhc11, Tbx22, Gpr160, Cst6,
Nudt16, Tbc1d21, Ankrd17, Fhod3, Ankrd1, Abcg2, Mrgprd, C17ORF99, Nfkb2, Pcdha1

Down-regulated or lower (489):
Clip1 Isl2 Ccdc87 Rbms3 Sgo1 Mybl2 Pax8 C14ORF159 Kyat1 Abhd3 Spata1 Ptafr Mmp11 Nck1 Mmp19 Stk31 Hyal2 Ccdc82 Ccpg1 Crisp2 Sftpd Ppp4r1 Arl6ip6 C9ORF9 Ndst4
Tll1 Ciao1 Nat1 Sars1 Ocm Gfra4 Ndufa5 Dmrt1 Htra2 Spz1 Inpp4b Birc7 Hoxc11 Hormad2 Jpt2 C7ORF55 Ltb4r1 Aifm2 Cys1 Pard6a Ttc34 Rnase6 Card9 Bend6 Tmem139
Pappa Tex2 Etfrf1 Ube2l6 Rps24 Slc23a1 Nox3 Cdh22 Lama1 Trim55 Ube2r2 Topbp1 Mreg Trim26 Heca Mtus1 Fbxl8 Brs3 ZNF764 Itgb6 Fshb Stard9 Prodh2 Phtf1 Nfs1
Ecm1 Lyrm1 Vsx1 Scara5 Ppp1r14b Cpxcr1 Cabp4 Gcm1 Tln2 Nif3l1 Iqcg Arsk Mtf1 Pla2g4b Tmem145 ZNF35 Rcan3 Esco2 Awat1 Nmrk1 Klhl1 Cimip2b C3ORF52 Aaas Nmur1
Epsti1 Ankmy1 Gk Fam199x Eaf1 Igf2bp3 Nipsnap3a Ggh Cndp2 Tbc1d16 Pcdhb3 Sox11 Txnl4a Spp2 Rnaseh2c Siah3 Hipk4 Utp11 Rit1 Cdkn2d Arrdc2 Hs3st3a1 Rfx7 Dnm3 Aga
Tufm Ap4b1 Tmie Myo1f Rpl35a Rab7b Ppp1r14d Gmnn Mrps35 Hydin Bcl7a Gpx1 Tgif1 Arl6ip4 Kif11 Trdmt1 Uck2 Timm8a1 Mad2l1 Crbn Angptl1 Plk1 Tas2r146-ps1 Ikbkb Htra4
Rxfp4 Chdh Gpld1 Ganc Tnfrsf12a Tuba1a Sncg Lrriq4 Rps13 Ccr7 Parp16 Kcna7 Mastl Klrg2 Bmal2 Ppcs C11ORF88 Hgsnat Slc19a2 Fhad1 Cisd3 Marchf2 C14ORF105 C16ORF74 Clcn5
CCDC169-SOHLH2 Lsm14b ZNF777 C10ORF76 Lipk Pxk Pts Meaf6 Tektl1 Usp26 Rxrb Atpaf2 Mrps12 Mmp15 Slc39a8 C6ORF211 P2ry2 Snx31 Serpina9 Mrpl39 Prrg2 LOC100130301 C1ORF100 Sox21 Igsf9
Zfp507 Krt28 Gmds Nsun5 Plekhg4 Cdc25a Cln6 Pde6b Slc25a30 Asb10 Zfp112 Cyp1b1 P4ha3 Ms4a5 Foxd2 Mybph Fam151b Greb1 Kera Ltbp3 Ankrd9 Lax1 Zdhhc12 Scel Gins4
Lin28a C7ORF34 Pole2 Dennd2c Cd70 Klrg1 Kcnn1 Fetub Marchf10 Abcg8 Glrx3 Sgms2 Qrich2 Cela2a Cxcr6 Dhcr7 Cd302 Cga Nup37 Tppp2 Pou2af1 Ttc22 Hdhd2 Qprt Uts2r
Shkbp1 Rarres1 C16ORF93 Snx7 Dnajc15 Pglyrp2 Spsb2 Romo1 Galnt4 DEFB116 Rimkla Rhbdf2 Cyp26a1 Spire2 Dbh Washc4 Gfi1 Itih2 Kank4 Pttg1 Nkapl Cdv3 Ptgis Ubfd1 Clcnka
Mark2 Fbln1 C14ORF37 Tmem45a Pabir2 Gp9 Or51e1 Slc7a6os Fzd9 Kctd18 Mettl6 Pus10 Ush2a Mrpl51 Chrm2 Cand2 Pno1 Cd36 Septin6 Spint1 Cad Or4c3 Zfp91 Iqsec3 Ece1
Ube2w Sdsl Lepr Spon2 Nphs1 Acsm3 Mbnl3 Abcb4 Dppa5a Lpxn Igf2bp2 Tfap2b C11ORF53 Tmc5 Lpin3 Slc7a6 Apol6 Ca7 Slc66a2 Ifnb1 Nkpd1 Iqub Col9a2 Lck Efcab9
Abcc10 Adamtsl4 C11ORF65 Zfp322a Hes7 C1ql4 Paqr4 Inpp5e Vsig1 Kif20a Ifi35 Phf10 Zfp750 Kremen2 Foxi2 Cd8b1 Macrod1 Atp2a3 Slc10a6 Lig1 Pdss2 Catsper2 Esrp2 Pnpla7 Dsp
Rbm8a Il2rg Cd200r1 B3gnt5 Ccdc22 Aoah Mageb18 Mrgprx1 Pnpla3 Phospho1 Fcgbp Krt27 Edn2 Gata6 Prr15 Alx1 Ccdc7a Pcnp Slc12a4 Il17f Mrgprf Pctp Dexi Pdk3 Impg1
Tmc3 Acap1 Evx2 Poc5 Rtp1 CXORF21 Reep6 Pou4f1 Pars2 Tacr3 Cldn16 C17ORF67 Klb Wdr86 Il6st Cpb1 Pnma3 Lcn8 Itprip Gdi2 Cetn1 Sele Pdcd11 Cnpy1 Bphl
Irgm1 Magee2 Dse Rapgef3 Hmg20b Tmem60 Hps6 C11ORF63 Atp8b3 C8ORF59 Rnf5 C1ORF116 H2bc7 Tmem14c Ube2d2a Ccdc54 Dis3l Hsd17b1 Csrp3 Prr11 Rab30 Hrh4 Fkbp14 Zfp512 Blzf1
Acads Dcn Disp2 Rfx6 Abtb2 Acss3 Adgrv1 Sash3 Taok3 C1ORF198 Adgrf3 Lcmt2 Tas2r139 Arhgap22 Plscr5 Tnks Slc30a8 Kifc1 Tbrg4 Ap1m1 Exosc4 Cachd1 OR51T1 Tktl2 C8ORF82
Tac1 Nsun7 Hes3 Osmr Lipa Naga Def6 Ly75 Pcp2 Amy2b Slc27a3 Trim42 Dnajc12 Bbs10 Cux2 Nol3 Dtx3l Npb Has3 Atp6v1g3 Sigmar1 Ublcp1 Rassf5 Cdc45 Dele1
Mab21l3 Rad9b Cldn18 Ssbp1 Ush1c G6pc2 ZNF184 Ofd1 Adgrg2 Mucl3 Tnnt3 Dnm2 Stat5b Spink5
